# Tiagabine hydrochloride

Organism: Homo sapiens
Source: DSigDB
Evidence: approved drug, PubChem bioassay activity

Targets (2):
- ESR1 (estrogen receptor 1): Potency 21.1317 uM
- SLC6A1 (solute carrier family 6 member 1): IC50 0.049 uM
